Organism: Drosophila melanogaster
Source: Alliance of Genome Resources curated wild-type expression

Genes expressed here (10):
- Gr22c (Gustatory receptor 22c): (adult stage, in situ reporter) PMID:12362054
- Gr22f (Gustatory receptor 22f): (adult stage, in situ reporter) PMID:12362054
- Gr28a (Gustatory receptor 28a): (adult stage, in situ reporter) PMID:21262465; (adult stage, in situ reporter)
- Gr39a (Gustatory receptor 39a): (adult stage, in situ reporter) PMID:21262465; (adult stage, in situ reporter)
- Gr59b (Gustatory receptor 59b): (adult stage, in situ reporter) PMID:12362054
- Gr5a (Gustatory receptor 5a): (adult stage, in situ reporter)
- Gr61a (Gustatory receptor 61a): (adult stage, in situ reporter)
- Gr64e (Gustatory receptor 64e): (adult stage, in situ reporter)
- Gr64f (Gustatory receptor 64f): (adult stage, in situ reporter)
- Ir56d (Ionotropic receptor 56d): (adult stage, in situ reporter) PMID:25123314

Structure: L-type sensillum L5
Relatively laterally-located L-type labellar taste bristle found in an intermediate position between L3 and L7 (Hiroi et al., 2002).
Identifier: FBbt:00100073
Parent terms: is a large labellar taste bristle
